14-3-3 protein binding
Drosophila melanogaster, Gene Ontology annotations

Binding to a 14-3-3 protein. A 14-3-3 protein is any of a large family of approximately 30kDa acidic proteins which exist primarily as homo- and heterodimers within all eukaryotic cells, and have been implicated in the modulation of distinct biological processes by binding to specific phosphorylated sites on diverse target proteins, thereby forcing conformational changes or influencing interactions between their targets and other molecules. Each 14-3-3 protein sequence can be roughly divided into three sections: a divergent amino terminus, the conserved core region and a divergent carboxy-terminus. The conserved middle core region of the 14-3-3s encodes an amphipathic groove that forms the main functional domain, a cradle for interacting with client proteins.

Identifier: GO:0071889
Parent terms: is a protein binding
Aspect: molecular function
Evidence codes: IEA electronic annotation; IPI physical interaction

Genes annotated directly (4):
- gwl (greatwall): enables, IPI with 14-3-3zeta PMID:23857770; IPI with 14-3-3epsilon PMID:23857770
- PlexA (Plexin A): enables, IPI with 14-3-3epsilon PMID:22500634
- Tbc1d22 (TBC1 domain family member 22): enables, IEA
- yki (yorkie): enables, IPI with 14-3-3zeta, 14-3-3epsilon PMID:19900439
